Organism: Homo sapiens
Source: Harmonizome dataset HPO Gene-Disease Associations
Set type: phenotype
Association: gene-phenotype associations by mapping disease genes to disease phenotypes
Measurement: association by data aggregation

Genes (24):
- AAAS (aladin WD repeat nucleoporin)
- COG6 (component of oligomeric golgi complex 6)
- CTSC (cathepsin C)
- DSP (desmoplakin)
- FERMT1 (FERM domain containing kindlin 1)
- GJB2 (gap junction protein beta 2)
- GJB6 (gap junction protein beta 6)
- HPGD (15-hydroxyprostaglandin dehydrogenase)
- KRT1 (keratin 1)
- KRT10 (keratin 10)
- KRT14 (keratin 14)
- KRT16 (keratin 16)
- KRT17 (keratin 17)
- KRT5 (keratin 5)
- KRT9 (keratin 9)
- MBTPS2 (membrane bound transcription factor peptidase, site 2)
- NECTIN1 (nectin cell adhesion molecule 1)
- NECTIN4 (nectin cell adhesion molecule 4)
- PIGL (phosphatidylinositol glycan anchor biosynthesis class L)
- PLEC (plectin)
- PTEN (phosphatase and tensin homolog)
- RHBDF2 (rhomboid 5 homolog 2)
- SLURP1 (secreted LY6/PLAUR domain containing 1)
- SMARCAD1 (SNF2 related chromatin remodeling ATPase with DExD box 1)

Set: palmar hyperkeratosis
Hyperkeratosis affecting the palm of the hand. (Human Phenotype Ontology, HP_0010765)
Link: http://compbio.charite.de/hpoweb/showterm?id=HP:0010765
